Organism: Rattus norvegicus
Source: Gene Ontology annotations
Aspect: biological process
Evidence codes: ISS sequence or structural similarity

Genes annotated directly (1):
- Adprhl1 (ADP-ribosylhydrolase like 1): involved in, ISS

GO term: cardiac chamber ballooning
The morphogenic growth in which the chambers of the heart expand in size, contributing to their shaping.
Identifier: GO:0003242
Parent terms: is a growth involved in heart morphogenesis; part of cardiac chamber morphogenesis
